Organism: Homo sapiens
Source: DSigDB
Evidence: text mining of abstracts

Genes named with it (1):
- ATP8A2 (ATPase phospholipid transporting 8A2): PMID 21044702, 20889782, 20701969, 23871844, 20511720, 20691145

Compound: valinomycin
